Organism: Homo sapiens
Source: miEAA, GO Annotations indirect mature

microRNAs (80):
- hsa-let-7b-5p
- hsa-miR-106b-5p
- hsa-miR-10a-5p
- hsa-miR-10b-5p
- hsa-miR-124-3p
- hsa-miR-1248
- hsa-miR-147a
- hsa-miR-186-3p
- hsa-miR-188-5p
- hsa-miR-19a-5p
- hsa-miR-19b-1-5p
- hsa-miR-19b-2-5p
- hsa-miR-2052
- hsa-miR-2113
- hsa-miR-215-3p
- hsa-miR-26a-5p
- hsa-miR-27b-3p
- hsa-miR-3198
- hsa-miR-331-3p
- hsa-miR-361-5p
- hsa-miR-365a-3p
- hsa-miR-365b-3p
- hsa-miR-3688-5p
- hsa-miR-3973
- hsa-miR-4455
- hsa-miR-4635
- hsa-miR-4662a-3p
- hsa-miR-4691-5p
- hsa-miR-4711-5p
- hsa-miR-4731-5p
- hsa-miR-4775
- hsa-miR-4793-5p
- hsa-miR-5010-3p
- hsa-miR-5088-3p
- hsa-miR-5191
- hsa-miR-5196-3p
- hsa-miR-526b-5p
- hsa-miR-548a-5p
- hsa-miR-548ab
- hsa-miR-548ad-5p
- hsa-miR-548ae-5p
- hsa-miR-548ak
- hsa-miR-548am-5p
- hsa-miR-548ap-5p
- hsa-miR-548aq-5p
- hsa-miR-548ar-5p
- hsa-miR-548as-5p
- hsa-miR-548au-5p
- hsa-miR-548ay-5p
- hsa-miR-548b-5p
- hsa-miR-548bb-5p
- hsa-miR-548c-5p
- hsa-miR-548d-5p
- hsa-miR-548h-5p
- hsa-miR-548i
- hsa-miR-548j-5p
- hsa-miR-548o-5p
- hsa-miR-548w
- hsa-miR-548y
- hsa-miR-5589-5p
- hsa-miR-559
- hsa-miR-5692a
- hsa-miR-570-3p
- hsa-miR-574-5p
- hsa-miR-590-3p
- hsa-miR-6083
- hsa-miR-619-5p
- hsa-miR-636
- hsa-miR-6506-5p
- hsa-miR-6729-3p
- hsa-miR-6773-3p
- hsa-miR-6792-3p
- hsa-miR-6793-3p
- hsa-miR-6818-5p
- hsa-miR-6866-3p
- hsa-miR-6867-5p
- hsa-miR-6885-3p
- hsa-miR-7112-3p
- hsa-miR-877-5p
- hsa-miR-92b-3p

microRNA set: adenine transmembrane transporter activity (GO:0015207)
